GO term: IscS-IscU complex
Species: Escherichia coli K-12
Database: Gene Ontology annotations
Description: A heterotetrameric protein complex involved in the sulfur transfer during iron-sulfur cluster assembly and in the modification of tRNA wobble positions. In E. coli it consists of a central IscS dimer with the IscU protomers attached to one of the IscS units each via a disulfide (-SSH) group.
Identifier: GO:1990330
Parent terms: is a L-cysteine desulfurase complex; is a iron-sulfur cluster assembly complex
Aspect: cellular component
Evidence codes: NAS non-traceable author statement

Genes annotated directly (2):
- iscS (cysteine desulfurase IscS): part of, NAS PMID:20404999
- iscU (scaffold protein for): part of, NAS PMID:20404999
